TNFAIP8L3 (Homo sapiens): relations recorded in curated interaction databases

TNFAIP8L3 interacts with CBY1 (IntAct/BioGRID) [PMID 32296183]; SDCBP (IntAct/BioGRID) [PMID 32296183].